# THP-1 cell

Organism: Homo sapiens
Source: Enrichr library Tissue Protein Expression from ProteomicsDB
Set type: proteins with high abundance in a cell line or tissue by mass spectrometry
Resource: https://www.proteomicsdb.org/

Genes (301):
OR4K15, MSMP, SYNPR, KLHDC1, FGF21, TCTN1, FBXW4, HEMK1, ZNF573, HSF2, OPRD1, OAZ1, RWDD2A, FBXO48, HOXB7, BBIP1, TBC1D29P, OTOGL, MARCHF9, SLC1A2, CHRNA9, TRIM54, RIT2, ZNF582, PER3,
CFAP92, C8orf17, ZNF134, CIRBP-AS1, NTSR1, ANKRD26P1, NR2F1, OLIG2, TUBG2, DYNLT5, TTLL13, ZNF682, OR2Z1, RORC, CHRNA3, RAD51C, DAZAP2, SOX8, TAAR2, ZNF736, GFI1B, OR4S2, TMBIM4, ADCY1, TRIM50,
SLC22A20P, SLFN13, GUCA1B, TEX9, RNF166, HOXB9, CCL17, BEX4, PPARGC1A, CDC25C, RIMBP3, BACH2, DKK1, GABRA5, ZNF322, DOC2B, CHIA, C15orf62, OIP5, HOXC6, SNAPC2, SSX1, SVOPL, SLC39A12, ZSWIM5,
ZNF319, RCOR3, C12orf56, BSX, FCRLA, GAB4, HMG20A, CFAP141, LRRC61, FAM222A, C8orf76, P2RY4, PRELID3B, ABHD1, SLC17A9, ZNF56P, GABRE, NFE2, OR6T1, ZNF420, FER1L6-AS2, C2orf68, ATP5MC1, OR52Z1, HSFX1,
EVI2A, CHRNB4, KCTD6, C11orf40, CCNI2, RFPL1, F2RL2, PRR23E, EID3, SAMD7, DNTTIP1, FOXI1, CTU1, HRH2, GATA1, SLC14A2, DUSP5, FBXL4, ANKRD60, FAM182A, DMRTC2, LINC00301, TKTL1, CIB2, KCNT1,
ROM1, PGBD1, ADRA1B, MRGPRG, NPRL2, PDZD9, KRT37, KLF1, ARHGAP36, TMEM240, FAM90A2P, CACNA1D, ZNF805, FNDC5, ARL10, S100A5, GRINA, UBE2U, SLC30A10, STARD6, ETV7, STIMATE, PRRG2, RGPD8, BTG1,
KIAA0040, TMEM158, FBXL14, THAP2, KLF11, ZMYND10, SLC35D2, CRY2, TTLL1, SCAMP5, P2RY6, ENO4, ZNF71, LINC02875, UBXN10, GPR20, BCORP1, ASCL4, ASB8, RIC3, GPR174, NSUN5P2, NHLRC1, MAGEB17, ZNF341,
IRX5, SP9, CELF4, TMEM95, HTR1B, ANKRD55, ZNRF3, SPZ1, FAM216A, SLC52A3, ZNF30, OR4C12, CFAP90, POLR2M, C16orf95, PGLYRP4, COL25A1-DT, HLA-H, ZFP57, FZD9, SERTAD2, IL15, SAMD11, ZNF266, KCNT2,
DDX11, FOSL1, BAALC, DHRS7C, TMEM179, ZNF620, POTED, ZNF699, ERCC6L2-AS1, CD1D, NR4A3, SERHL, SLC16A13, DMRTA1, LMO1, EGR4, OR2B2, TRIB3, LCE3D, SIX6, U2AF1L4, CCNO, SSX8P, CXXC4, ZCCHC12,
OR2AT4, RPP21, LINC01545, PGAP2, DEFB112, CACNA1I, NRARP, ARL13A, ZFY, RNGTT, LNX2, DYTN, XPA, HOXD9, YPEL3, HRH3, SLC25A37, SIAH2, BPIFB4, ZFHX3, PEX7, NKAIN1, OR14C36, SPANXN4, SPPL3,
ZNF425, RORB, SV2B, SLC36A4, ACTL7B, CLEC10A, IL1RAPL2, LRRC55, SMAGP, RSAD1, DNAJC18, ZNF519, GABARAPL3, PGBD4, KCNJ15, TMEM125, FEV, MAFIP, KDM4D, OCSTAMP, MMP28, XKR7, CYP7A1, KCNMB4, ZNF630,
SLC35G1, OTOP3, LRTM2, VGLL3, PBOV1, CYP4Z2P, ST8SIA2, SLC35D3, HDAC10, BCKDHA, TMEM169, PCDHB8, RNF103, CTAG2, CXCL11, PPP1R3F, TMEM185A, TMEM51-AS2, MAPK8IP1, DYDC2, OR4D6, GSE1, PDE8B, TNFRSF25, OR8K3,
TUBA4B
